Ecchymosis
Homo sapiens, Human Phenotype Ontology gene annotations

A purpuric lesion that is larger than 1 cm in diameter.

Identifier: HP:0031364
Synonyms: Ecchymoses
Parent terms: is a Macular purpura

Genes with this phenotype in their diseases (60):
- AIP (AHR interacting HSP90 co-chaperone): ACTH-secreting pituitary adenoma (OMIM:219090)
- ATRX (ATRX chromatin remodeler): Cushing disease (ORPHA:96253, occasional)
- BCOR (BCL6 corepressor): Acute promyelocytic leukemia (ORPHA:520, frequent)
- BRAF (B-Raf proto-oncogene, serine/threonine kinase): Cushing disease (ORPHA:96253, occasional)
- CALR (calreticulin): Primary myelofibrosis (ORPHA:824, occasional)
- CD109 (CD109 molecule): Fetal and neonatal alloimmune thrombocytopenia (ORPHA:853, occasional)
- CDH23 (cadherin related 23): Cushing disease (ORPHA:96253, occasional)
- CHST14 (carbohydrate sulfotransferase 14): Ehlers-Danlos syndrome, musculocontractural type 1 (OMIM:601776)
- COL1A1 (collagen type I alpha 1 chain): Classical Ehlers-Danlos syndrome (ORPHA:287, occasional)
- COL3A1 (collagen type III alpha 1 chain): autosomal dominant Ehlers-Danlos syndrome, vascular type (OMIM:130050)
- COL5A1 (collagen type V alpha 1 chain): Classical Ehlers-Danlos syndrome (ORPHA:287, occasional)
- COL5A2 (collagen type V alpha 2 chain): Classical Ehlers-Danlos syndrome (ORPHA:287, occasional)
- F13A1 (coagulation factor XIII A chain): Congenital factor XIII deficiency (ORPHA:331, occasional); factor XIII, A subunit, deficiency of (OMIM:613225, 2/2)
- F13B (coagulation factor XIII B chain): Congenital factor XIII deficiency (ORPHA:331, occasional); factor XIII, b subunit, deficiency of (OMIM:613235)
- F2 (coagulation factor II, thrombin): congenital prothrombin deficiency (OMIM:613679)
- FIP1L1 (factor interacting with PAPOLA and CPSF1): Acute promyelocytic leukemia (ORPHA:520, frequent)
- GBA1 (glucosylceramidase beta 1): Gaucher disease-ophthalmoplegia-cardiovascular calcification syndrome (ORPHA:2072, very rare)
- GFI1B (growth factor independent 1B transcriptional repressor): platelet-type bleeding disorder 17 (OMIM:187900)
- GGCX (gamma-glutamyl carboxylase): vitamin K-dependent clotting factors, combined deficiency of, type 1 (OMIM:277450, 1/4); Hereditary combined deficiency of vitamin K-dependent clotting factors (ORPHA:98434, occasional)
- GIMAP5 (GTPase, IMAP family member 5): portal hypertension, noncirrhotic, 2 (OMIM:619463, 1/9)
- GP1BA (glycoprotein Ib platelet subunit alpha): Bernard-Soulier syndrome, type A2, autosomal dominant (OMIM:153670); Fetal and neonatal alloimmune thrombocytopenia (ORPHA:853, occasional)
- GP1BB (glycoprotein Ib platelet subunit beta): Fetal and neonatal alloimmune thrombocytopenia (ORPHA:853, occasional)
- GP6 (glycoprotein VI platelet): platelet-type bleeding disorder 11 (OMIM:614201, 1/1)
- HPS1 (HPS1 biogenesis of lysosomal organelles complex 3 subunit 1): Hermansky-Pudlak syndrome 1 (OMIM:203300, 3/3)
- HPS6 (HPS6 biogenesis of lysosomal organelles complex 2 subunit 3): Hermansky-Pudlak syndrome 6 (OMIM:614075, 2/2)
- IFNG (interferon gamma): Idiopathic aplastic anemia (ORPHA:88, occasional)
- IRF2BP2 (interferon regulatory factor 2 binding protein 2): Acute promyelocytic leukemia (ORPHA:520, frequent)
- ITGA2 (integrin subunit alpha 2): Fetal and neonatal alloimmune thrombocytopenia (ORPHA:853, occasional)
- ITGA2B (integrin subunit alpha 2b): Glanzmann thrombasthenia 1 (OMIM:273800, 1/1); Glanzmann thrombasthenia (ORPHA:849, occasional); Fetal and neonatal alloimmune thrombocytopenia (ORPHA:853, occasional)
- ITGB3 (integrin subunit beta 3): Glanzmann thrombasthenia (ORPHA:849, occasional); Fetal and neonatal alloimmune thrombocytopenia (ORPHA:853, occasional)
- JAK2 (Janus kinase 2): Primary myelofibrosis (ORPHA:824, occasional)
- MPL (MPL proto-oncogene, thrombopoietin receptor): Primary myelofibrosis (ORPHA:824, occasional)
- NABP1 (nucleic acid binding protein 1): Acute promyelocytic leukemia (ORPHA:520, frequent)
- NPM1 (nucleophosmin 1): Acute promyelocytic leukemia (ORPHA:520, frequent)
- NR3C1 (nuclear receptor subfamily 3 group C member 1): Cushing disease (ORPHA:96253, occasional)
- NUMA1 (nuclear mitotic apparatus protein 1): Acute promyelocytic leukemia (ORPHA:520, frequent)
- P2RY12 (purinergic receptor P2Y12): platelet-type bleeding disorder 8 (OMIM:609821)
- PLCG1 (phospholipase C gamma 1): immune dysregulation, autoimmunity, and autoinflammation (OMIM:620514, 1/1)
- PML (PML nuclear body scaffold): Acute promyelocytic leukemia (ORPHA:520, frequent)
- PRF1 (perforin 1): Idiopathic aplastic anemia (ORPHA:88, occasional); Familial hemophagocytic lymphohistiocytosis (ORPHA:540, frequent)
- PRKAR1A (protein kinase cAMP-dependent type I regulatory subunit alpha): Acute promyelocytic leukemia (ORPHA:520, frequent)
- RARA (retinoic acid receptor alpha): Acute promyelocytic leukemia (ORPHA:520, frequent)
- RUNX1 (RUNX family transcription factor 1): hereditary thrombocytopenia and hematological cancer predisposition syndrome associated with RUNX1 (OMIM:601399, 1/1)
- SBDS (SBDS ribosome maturation factor): Idiopathic aplastic anemia (ORPHA:88, occasional)
- STAT3 (signal transducer and activator of transcription 3): Acute promyelocytic leukemia (ORPHA:520, frequent)
- STAT5B (signal transducer and activator of transcription 5B): Acute promyelocytic leukemia (ORPHA:520, frequent)
- STX11 (syntaxin 11): Familial hemophagocytic lymphohistiocytosis (ORPHA:540, frequent)
- STXBP2 (syntaxin binding protein 2): Familial hemophagocytic lymphohistiocytosis (ORPHA:540, frequent)
- TBL1XR1 (TBL1X/Y related 1): Acute promyelocytic leukemia (ORPHA:520, frequent)
- TBXA2R (thromboxane A2 receptor): bleeding disorder, platelet-type, 13, susceptibility to (OMIM:614009, 1/1)
- TERC (telomerase RNA component): Idiopathic aplastic anemia (ORPHA:88, occasional)
- TERT (telomerase reverse transcriptase): Idiopathic aplastic anemia (ORPHA:88, occasional)
- TET2 (tet methylcytosine dioxygenase 2): Primary myelofibrosis (ORPHA:824, occasional)
- TP53 (tumor protein p53): Cushing disease (ORPHA:96253, occasional)
- UNC13D (unc-13 homolog D): Familial hemophagocytic lymphohistiocytosis (ORPHA:540, frequent)
- USP48 (ubiquitin specific peptidase 48): Cushing disease (ORPHA:96253, occasional)
- USP8 (ubiquitin specific peptidase 8): Cushing disease (ORPHA:96253, occasional); ACTH-secreting pituitary adenoma (OMIM:219090)
- VKORC1 (vitamin K epoxide reductase complex subunit 1): Hereditary combined deficiency of vitamin K-dependent clotting factors (ORPHA:98434, occasional)
- WAS (WASP actin nucleation promoting factor): Wiskott-Aldrich syndrome (OMIM:301000, 1/1)
- ZBTB16 (zinc finger and BTB domain containing 16): Acute promyelocytic leukemia (ORPHA:520, frequent)
